Gene list: nephrosis
Species: Homo sapiens
Database: Harmonizome dataset DISEASES Experimental Gene-Disease Association Evidence Scores
Set type: disease
Association: gene-disease associations by integrating evidence from experimental studies
Measurement: genetic association by data aggregation from genome-wide association and other genetic association studies

Genes (7):
- GPC5 (glypican 5)
- GLT1D1 (glycosyltransferase 1 domain containing 1)
- TIAM1 (TIAM Rac1 associated GEF 1)
- TJP2 (tight junction protein 2)
- GPC6 (glypican 6)
- TMEM244 (transmembrane protein 244)
- ARHGAP20 (Rho GTPase activating protein 20)
